Organism: Homo sapiens
Source: DisGeNET, all sources
Class: Disease or Syndrome

Score 0.1 to 0.3 (10):
HMOX1, MMP9, EWSR1, SLC6A8, SOX10, WT1, FBLN5, EFEMP2, FOXP3, CAVIN1

Score below 0.1, mostly text-mined (10):
CRH, GPS2, CXCL1, HRAS, ERAS, IL6, NID1, SST, TAPBP, TWIST1

Disease: Ileus
UMLS: C1258215
